Organism: Homo sapiens
Source: Enrichr library GeDiPNet 2023
Set type: genes associated with a disease
Resource: http://gedipnet.bicnirrh.res.in/

Genes (11):
CPLANE1, FAM149B1, GLI3, KIAA0753, KIF7, OFD1, PDE6D, SIX6, SOX2, TCTN3, TMEM216

Gene list: Hypothalamic Hamartomas
